# LINC02116

Organism: Homo sapiens
Source: Enrichr library lncHUB lncRNA Co-Expression
Set type: genes whose expression correlates most with the named gene across public RNA-seq samples
Resource: https://amp.pharm.mssm.edu/lnchub/

Genes (100):
ABCG4, ACE, ADCYAP1, ADGRA1, AMER3, ARHGEF9, ARVCF, ASIC2, BEGAIN, C1QL1, CACNA2D3, CAMK2B, CBLN1, CDH22, CELF4, CHGA, CHRFAM7A, CHST1, CHST8, COX17, CRHR1, CYB561, CYGB, DCLK3, DOC2B,
DRD2, DUSP26, ELAVL4, FAIM2, FAM162B, FAM163A, FAM163B, FNDC5, FOXO6, GALNT16, GALR1, GATA2, GRID1, HAND1, HCN4, HMX1, HOXC6, HOXC9, HS6ST3, HTATSF1, IFI27L1, IFI27L2, IGSF21, IRX4, KCNC4,
KCNK3, LIN7B, LRFN2, MAFA, MDGA1, MED12L, MINAR2, NEUROD4, NOG, NT5DC2, PCBP3, PCSK1N, PHOX2A, PHOX2B, PLCD4, PPM1J, PRCD, PROKR1, RADIL, REC114, RET, RFX6, RGS7, RUNDC3A, SAMD11,
SCUBE1, SHISAL1, SLC22A4, SLC29A4, SLC32A1, SLC6A2, SLC7A14, SSBP3, SST, ST8SIA2, ST8SIA3, SYT6, TAFA3, TAGLN3, TERF2IP, TH, TMEM53, TSTD2, UGT3A2, UNC5A, UNC5B, UNCX, WIPF3, ZFR2, ZFYVE27
